Organism: Homo sapiens
Source: Harmonizome dataset HMDB Metabolites of Enzymes
Set type: metabolite
Association: protein-metabolite associations by manual literature curation
Measurement: association by literature curation

Genes (34):
LIPF MGLL MTTP MOGAT2 DGAT2 DGAT1 PNPLA3 PNLIPRP2 MOGAT3 MOGAT1 APOA4 CPT1A APOE LIPG P4HB APOC3 CPT2 LIPE CPT1B APOA1 CES1 LIPA CEL PNLIP LPL
LIPC PLB1 PNPLA4 APOA5 PNLIPRP1 CETP SLC27A1 APOB CD36

Set: TG(14:1(9Z)/22:2(13Z,16Z)/24:1(15Z))
Link: http://www.hmdb.ca/metabolites/HMDB48191
